GO term: negative regulation of inner ear receptor cell differentiation
Species: Homo sapiens
Database: Gene Ontology annotations
Description: Any process that stops, prevents or reduces the frequency, rate or extent of inner ear receptor cell differentiation.
Identifier: GO:2000981
Synonyms: negative regulation of inner ear hair cell differentiation
Parent terms: is a negative regulation of mechanoreceptor differentiation; is a regulation of inner ear receptor cell differentiation
Regulates: negatively regulates inner ear receptor cell differentiation
Aspect: biological process
Evidence codes: IEA electronic annotation

Genes annotated directly (2):
- HES1 (hes family bHLH transcription factor 1): involved in, IEA
- HES5 (hes family bHLH transcription factor 5): involved in, IEA
